Phenotype: Agammaglobulinemia
Species: Homo sapiens
Database: Human Phenotype Ontology gene annotations
Description: A lasting absence of total IgG and total IgA and total IgM in the blood circulation, whereby at most trace quantities can be measured.
Identifier: HP:0004432
Synonyms: Agammaglobulinaemia
Parent terms: is a Decreased circulating immunoglobulin concentration

Genes with this phenotype in their diseases (27):
- BLNK (B cell linker): agammaglobulinemia 4, autosomal recessive (OMIM:613502); Autosomal non-syndromic agammaglobulinemia (ORPHA:33110, very frequent)
- BTK (Bruton tyrosine kinase): X-linked agammaglobulinemia (ORPHA:47, very frequent); Bruton-type agammaglobulinemia (OMIM:300755, 22/22)
- CARD11 (caspase recruitment domain family member 11): severe combined immunodeficiency due to CARD11 deficiency (OMIM:615206, 1/1)
- CD79A (CD79a molecule): agammaglobulinemia 3, autosomal recessive (OMIM:613501, 1/1); Autosomal non-syndromic agammaglobulinemia (ORPHA:33110, very frequent)
- CD79B (CD79b molecule): agammaglobulinemia 6, autosomal recessive (OMIM:612692); Autosomal non-syndromic agammaglobulinemia (ORPHA:33110, very frequent)
- CDCA7 (cell division cycle associated 7): immunodeficiency-centromeric instability-facial anomalies syndrome 3 (OMIM:616910)
- CIITA (class II major histocompatibility complex transactivator): MHC class II deficiency (OMIM:209920)
- DCLRE1C (DNA cross-link repair 1C): Omenn syndrome (OMIM:603554, 1/1)
- FNIP1 (folliculin interacting protein 1): immunodeficiency 93 and hypertrophic cardiomyopathy (OMIM:619705, 3/3)
- HELLS (helicase, lymphoid specific): immunodeficiency-centromeric instability-facial anomalies syndrome 4 (OMIM:616911)
- IGHM (immunoglobulin heavy constant mu): autosomal recessive agammaglobulinemia 1 (OMIM:601495, 1/7); Autosomal non-syndromic agammaglobulinemia (ORPHA:33110, very frequent)
- IGLL1 (immunoglobulin lambda like polypeptide 1): agammaglobulinemia 2, autosomal recessive (OMIM:613500); Autosomal non-syndromic agammaglobulinemia (ORPHA:33110, very frequent)
- IKBKB (inhibitor of nuclear factor kappa B kinase subunit beta): severe combined immunodeficiency due to IKK2 deficiency (OMIM:615592, 3/4)
- IL2RG (interleukin 2 receptor subunit gamma): T-B+ severe combined immunodeficiency due to gamma chain deficiency (OMIM:300400)
- IRF4 (interferon regulatory factor 4): immunodeficiency 131 (OMIM:621097, 4/4)
- LRRC8A (leucine rich repeat containing 8 VRAC subunit A): agammaglobulinemia 5, autosomal dominant (OMIM:613506); Autosomal non-syndromic agammaglobulinemia (ORPHA:33110, very frequent)
- PIK3CD (phosphatidylinositol-4,5-bisphosphate 3-kinase catalytic subunit delta): Autosomal non-syndromic agammaglobulinemia (ORPHA:33110, very frequent)
- PIK3R1 (phosphoinositide-3-kinase regulatory subunit 1): agammaglobulinemia 7, autosomal recessive (OMIM:615214); Autosomal non-syndromic agammaglobulinemia (ORPHA:33110, very frequent)
- RAG1 (recombination activating 1): Omenn syndrome (OMIM:603554, 1/1)
- RAG2 (recombination activating 2): Omenn syndrome (OMIM:603554, 1/1)
- RNU6ATAC (RNA, U6atac small nuclear): Mendez-Johnson immunoneurologic syndrome (OMIM:621585, 1/1)
- SEL1L (SEL1L adaptor subunit of SYVN1 ubiquitin ligase): neurodevelopmental disorder with hypotonia, poor growth, dysmorphic facies, and agammaglobulinemia (OMIM:621068, 4/4)
- SLC39A7 (solute carrier family 39 member 7): agammaglobulinemia 9, autosomal recessive (OMIM:619693, 6/6)
- SPI1 (Spi-1 proto-oncogene): agammaglobulinemia 10, autosomal dominant (OMIM:619707, 6/6); Autosomal non-syndromic agammaglobulinemia (ORPHA:33110, very frequent)
- TCF3 (transcription factor 3): agammaglobulinemia 8, autosomal dominant (OMIM:616941, 4/4); agammaglobulinemia 8b, autosomal recessive (OMIM:619824, 1/2); Autosomal non-syndromic agammaglobulinemia (ORPHA:33110, very frequent)
- TIMM8A (translocase of inner mitochondrial membrane 8A): Mohr-Tranebjaerg syndrome (ORPHA:52368, occasional)
- TTC7A (tetratricopeptide repeat domain 7A): gastrointestinal defects and immunodeficiency syndrome 1 (OMIM:243150, 2/8)
